ZNF598 (zinc finger protein 598, E3 ubiquitin ligase)
Homo sapiens, ChEA3 tissue library, colon

Content: genes co-expressed with the factor in samples of this tissue

Co-expressed genes (300):
ANAPC2, SCRIB, NELFB, FAAP100, KLF16, DAZAP1, SLC52A2, DVL1, DUS1L, PTBP1, INTS1, MBD3, DXO, NCLN, IRF2BP1, SRRT, RPS6KA4, SNAPC4, FBRSL1, ZC3H18, CSNK1G2, U2AF2, ATAD3B, ATAD3A, FARSA,
BRAT1, UPF1, DDX54, SLC4A2, RNF40, PHRF1, LRFN4, MTA1, NOC2L, REXO1, CLUH, BOP1, SNRPB, HNRNPA0, RBM10, SAMD1, MFSD12, ZMYND19, NOP2, PTDSS2, ENTR1, KHSRP, TUBB4B, ATP13A1, CDC37,
DPH2, EDC4, TRIM28, STRN4, SARS2, WRAP73, IPO4, TCF3, CDC34, RPL8, POLRMT, PAXX, TBC1D10B, SRSF9, PPP1R14B, FZR1, DPP7, C1orf159, USP5, BAG6, PGP, WDR5, PPP5C, ZDHHC8, HGS,
PSMD13, TEDC1, SELENOO, EHMT2, SSBP4, AKT1, TMEM259, GNB2, HNRNPL, TACC3, KAT2A, DDX39A, NELFA, ILF3, CPSF1, SYMPK, FPGS, POLD1, EEF1D, PYCR2, RANGAP1, SART1, TBCD, TIMM44, PSMD3,
TOMM40, HDHD5, ARHGAP39, PIGQ, SETD1A, NACC1, PPP6R1, RFNG, NCAPH2, GTPBP3, CTBP1, RNPS1, STK11, DHX37, NAT9, QSOX2, AGAP3, MAP2K7, OGFOD3, PNKP, INTS11, TSR3, CARM1, TAF1C, CD2BP2,
PCNX3, TRAF4, BUD23, ABCA2, CTB-50L17.10, AP3D1, BTBD2, FBXL19, OGFR, RRP7A, POLG, HRAS, CSNK1E, TNPO2, KIFC2, MAFK, TMEM201, TRIM11, TSPAN17, PABPC4, CCDC124, PTGES2, TRAP1, XAB2, RABL6,
SLX9, GIT1, RPS2P5, RPL18, SLC25A22, RRP9, MLLT1, MOGS, GPAA1, MYBBP1A, FUS, ADGRL1, TSEN54, RHOT2, CDH24, RPS2, SF1, DHX30, INPP5E, TOP1MT, HSF1, YTHDF1, ELAVL1, TUFM, ERF,
FBL, ARFGAP1, CRAMP1, P2RY11, PRR22, CTU2, EIF3G, PUF60, LRRC45, DEXI, HIRA, GYS1, RUVBL2, MRGBP, THOP1, RCC2, TOMM6, TRAF7, DNAAF5, CLPP, EME2, WIZ, NOL6, KMT2B, PPM1G,
ZNHIT2, MCRS1, VPS4A, VARS1, TEKTIP1, ACAP3, SCYL1, ACD, GAS2L1, ECI1, ZNF205, MRPL9, GPS1, SNRNP70, RECQL4, FXR2, SPOUT1, MAP2K2, RAB35, THOC6, CH507-9B2.5, SLC39A3, PTOV1, POMGNT2, APEH,
BAP1, HMG20B, ATXN7L2, NSUN5, SSRP1, PSMC3, UBE2O, TPRA1, CLCN7, TRMT112, PRRC2A, SACK1H, ELAC2, MYG1, MRFAP1, ZNF865, ARHGDIA, RING1, POLR3H, MTX1, H2AX, MRPS26, FN3KRP, PYCR3, GRWD1,
NOC4L, MRPL28, PPP1R26, PIDD1, NUBP2, MRTO4, CCDC85B, PDF, SRSF2, PRKCSH, ZNF768, OXLD1, WDR46, PPAN-P2RY11, PMPCA, C1orf35, BRD2, KHDRBS1, GMEB2, MEN1, MRPL37, ZNF316, RNF208, PELP1, ABHD16B,
SKIC2, CPLX1, EMC8, CBX4, ALYREF, SLC3A2, ARMC6, DDX28, LZTR1, WDR77, GTPBP6, XRCC3, CCT7, YRDC, PA2G4, SENP3, FLYWCH1, NAP1L4, TXNL4A, DHX34, HES4, CDT1, SLC66A2, MAN1B1, EIF4A3
